Organism: Mus musculus
Source: miEAA, miRWalk GO mature

microRNAs (13):
mmu-let-7b-5p, mmu-miR-127-3p, mmu-miR-149-5p, mmu-miR-181a-5p, mmu-miR-19b-3p, mmu-miR-223-3p, mmu-miR-24-3p, mmu-miR-26a-5p, mmu-miR-301b-3p, mmu-miR-34b-5p, mmu-miR-425-5p, mmu-miR-758-3p, mmu-miR-9-5p

microRNA set: GO0050766 positive regulation of phagocytosis
